GO term: vacuole fusion, non-autophagic
Species: Dictyostelium discoideum
Database: Gene Ontology annotations
Description: The fusion of two vacuole membranes to form a single vacuole.
Identifier: GO:0042144
Synonyms: homotypic vacuole fusion; homotypic vacuole fusion (non-autophagic); homotypic vacuole fusion, non-autophagic; vacuole fusion (non-autophagic)
Parent terms: is a vacuole fusion
Aspect: biological process
Evidence codes: IBA biological aspect of ancestor; ISS sequence or structural similarity

Genes annotated directly (3):
- DDB_G0293712 (longin domain-containing protein): involved in, IBA
- vps16 (hypothetical protein): acts upstream of or within, ISS | involved in, IBA
- ykt6 (longin domain-containing protein): involved in, IBA

Genes annotated directly: acts upstream of or within, ISS (5):
vps11, vps18, vps33, vps39, vps41
